FOXA1 33576154 ChIP-Seq Human HilarLN ProstateCancer
Homo sapiens, Enrichr library ChEA 2022

Study: PMID:33576154
Set type: target genes near binding peaks of a transcription factor in ChIP experiments
Resource: https://maayanlab.cloud/chea3/

Genes (781):
BRD2 SLC5A1 PDSS1 SSC4D FAM53B NFIB CDKL3 ITPR1 ADIPOQ SORBS3 CACNA1H HIBADH TMEM212 PKP2 PDXDC1 ZKSCAN1 SLAIN2 EZH1 ANK1 RDH16 KLF3 TMEM135 PSCA PLEKHB2 BRWD1
SGPP1 HES1 CNOT12 HIVEP2 NPLOC4 PPP1CB TTC21B PDE4D ATP7B KAT7 KRT8 SHROOM1 DYNLRB1 KAT6A GNL3 GOLGA4 DNPEP PI4KA UBALD1 MTMR9 MAML3 KLHL18 CIB1 ACAD10 ARSK
CNST HACL1 ATF6 LRP11 BHLHA15 DEFB134 STRN SPTBN1 ACOXL RNF19A NUP85 CDK5RAP1 DENND1B EML6 GRHL2 AFF3 ELF3 CREBL2 MNX1 KIAA0232 KLHL12 SERINC4 TBP NIPSNAP2 TASOR
MAP7 RABGAP1L MAFF FCHO2 SOX2 RAB6B DOP1B TMEM131L CDK4 KDM1B VARS2 RIN3 HNRNPL WBP1L DDR1 MFSD1 ADGRG6 HSPB1 AKAP1 PTK2B SLC44A4 SH3D19 MCM7 ANAPC13 BCL10
EAPP SLC13A1 SPDEF ADAMTS8 ZNF219 SLC11A2 GAPVD1 CNPY4 YIPF6 ETV5 RANBP3 AGR2 SLC38A12 TARS1 AHCY CYP3A43 RGS1 H3-3B GTF3C2 NXPH4 MYO10 TXNRD2 GNAI1 MSL2 TRIM14
PISD PLSCR2 S100P AGPS RNF10 LNPEP ZNF385A AIG1 ECT2 ATP2C1 KLHL38 PDE9A MTUS1 ACOT7 CPEB3 UTP18 RNF213 BAIAP2 RPRD1B SIN3B ANKUB1 CLDN10 APOD SLC29A1 RHCG
WASHC5 TLE1 AKR1D1 GLI3 SRGAP1 UTP25 SPIN4 HSP90AA1 CTNNA3 ANGPTL4 CLDN8 NDNF UTRN PRR15L DNASE2B ATP8A1 ASPH ERP44 ESYT2 UIMC1 OSBPL6 SEPTIN9 BRCA1 DUSP1 OTUD6B
MBNL2 DIPK2B BCL2L11 TMEM244 ARG1 EIF2D SGK1 B3GNT6 BCL9 RCOR3 RABEP2 DAOA YAP1 KDM4C NT5C IFNE PDE7A CERKL KLF4 TSEN2 HSD11B1L ICE2 BCL6 NPEPL1 TMEM140
NWD1 TNFSF15 ZC2HC1C TPI1 TTC21A KLF9 PDZRN3 VWA2 TMEM62 ITFG2 PER1 MOGAT2 EGFR SRI ST3GAL6 GLUD1 AARSD1 CXCL9 DOCK5 PRPF39 ZMYND8 MAP3K14 PPARG CP TIPARP
TMEM89 BTG1 MS4A7 PHF8 ADRB2 GIPC1 OTUD7B FBXL18 HDAC1 TMT1A LIG1 SMARCD2 SDE2 F2 FAM174B PCNT KLF7 LRRIQ1 SLC20A2 ABCA13 NFKB1 PLAAT4 SPRED2 AHNAK RABGEF1
LUC7L2 KLHL24 GNRH1 SCNN1A ASCL4 VPS13D UPF2 WASHC3 FKBP1B TMEM204 GCSAML CRAMP1 REPS1 LRRC36 AASS ERLIN1 SMIM15 MAPK1IP1L BCAP29 GHR RFESD DCUN1D2 BHLHE40 FSIP2 TBX10
EMG1 TG RNF139 TM2D3 NME7 MDM2 LRFN4 ADPRM YIPF4 TMTC2 SACK1A ATL3 DESI2 ACAD9 SMIM31 MAB21L3 EPHX2 SYBU SLC25A16 HRCT1 OTULINL ARL4A INTS3 MLST8 SCAMP3
DUSP6 SEMA3E LLGL2 PUS10 SOCS2 PNPLA8 PRSS41 FAM107B PELI2 HIVEP1 ARID1B RGS3 DHRS3 MORN3 PDIA5 PHC3 FAM107A KRT15 MRPS35 SGK3 PLSCR1 ANP32E ANLN TK2 ACSL5
CHRNA2 MICAL2 DICER1 CREB3L1 ATP2A2 SYNPO2 TOP2B CDHR3 ARHGEF37 ARHGEF26 SCGB1D2 PRKCH PIAS4 CCNL1 DPY19L3 MAX DLG5 SNRPN GMFB SLC25A13 HPS4 PCMTD1 ZNF84 EIF2AK1 GSPT1
TLE3 WWP2 DUSP10 GLB1L2 DHX36 TDP1 ACAD8 OPHN1 TUBA1B IP6K3 FLNB MCAT EFNA1 NFATC4 SAXO2 EMSY MKRN2 CLCN5 TRIM2 KANK1 KCTD3 ARFGEF1 MAPKAP1 TMEM205 PRKCD
CATSPERB DUSP16 LAMB3 G6PC3 GLYATL1 PLEKHA8 EEF2K DSTN CDH26 RHPN2 ARHGAP1 SRPK2 ATP6V1C1 COL21A1 ZNF250 UBAC2 H2BC21 NBPF1 WDPCP AKAP7 NAMPT FOXP2 PIK3AP1 FNDC3B ZNF652
LMO7 SNX10 TIMM9 DNAJC5B HSPD1 PTPN23 VDAC3 JUND PEX10 IL20RA IFRD1 MCEE ANXA11 REP15 BFSP1 ST6GALNAC1 SIAH2 EIF3E ZNHIT6 SPRY1 CBLL1 SCARB1 FBLN5 JMY TCTA
ITGB8 LRP10 TPRG1 DIAPH3 ZNF639 HEBP2 MGLL ASNSD1 SMOC2 KLHDC8A ATF3 FAM120B CSK ADAMTSL1 IL24 ESRP2 REPS2 MRPL15 OSGIN1 UBC EML4 SEMA3C GLUL SMIM14 DYNC1I1
LDLRAD4 ZNF737 FOS HOXC4 APP DOCK4 PIM3 RFX3 FEZF1 DDI2 PUM2 RANBP3L PSMD7 ATP6V1D CNDP2 EIF2B5 ANGEL1 LIMA1 ZNF76 FAM43A EDEM1 PDGFB OSR2 SELENBP1 MTIF3
DNM1L STEAP2 CAB39L ANK3 SPATA7 NEIL2 PIGZ NR4A1 ISG20 ATOH8 ERGIC1 C1S LRRC31 RAD23B KLF15 FKBP3 DOK7 PIP5K1B ZBTB10 DVL2 PGRMC2 TXNIP FOXN1 TARP LRRFIP2
CEMIP2 FAM120A AP3M2 SLCO1A2 UGT2B15 SLC6A6 MB LRATD2 PRKAA1 MYO1B ILF3 CHN2 TLE4 HOXA10 F5 GDF15 NR1D2 ZG16B TSR3 LCORL NDRG1 USP54 MTSS1 NPR2 COPS6
TNS4 FOXP1 CAMKK2 B4GALT1 MATN2 FAM234B CAPRIN2 DMC1 CD46 TRAPPC9 TNFAIP1 CLDN14 ALG5 MS4A6E WNT5B IRF2BPL LYRM1 FAM193B FOXN3 SLITRK6 PGC GTF2A1 NDUFV2 PRKAR2B CYP27A1
HIF1A DGLUCY UGT2B28 SKIL MYO15B GPR160 SLC3A1 RAB30 ZNF395 SLC33A2 NADK2 GPAA1 LHFPL3 ZC3H7A DAAM1 LSMEM1 GSG1 POPDC2 HMGCR HBP1 ITGAE ARL6IP5 RETREG3 NFKBIA MOK
RAD18 CITED2 CHMP7 WIPI1 FRAT1 GREB1 GPATCH8 STX19 PRRC2B SCAP CCDC57 ANKRD40CL ABCF3 NUMB MAL2 ADH7 SMARCC1 SINHCAF TMCC1 LDLRAD1 POFUT3 DEAF1 TRIM56 GABRB3 CSAD
CUEDC1 LTBP1 GRIP1 TRERF1 PCDHGA5 LAMP1 KLF10 RP1L1 ZNF281 BEST3 ERCC6 ZNF763 TRMT61A PLA2G4E GABARAPL1 USP34 LRP12 PRRG4 TMEM263 SLX4 BACE2 CANT1 VIPR1 TFF3 PDK4
MCCC1 PIKFYVE UGT2B11 FRMD4B DAGLB UGT2B10 PNRC1 GOLPH3 FOXO3 PTPRO UBN2 TTC39A KRTAP3-1 LPP BCAR3 CALD1 MMAB REXO5 ITGA4 SLC15A2 DHCR24 FDFT1 SYNJ2 TMC1 GLI2
RPL7 TDP2 EBPL ZNF331 HGD TNFSF11 ARHGEF10L ZC3HAV1 TRPM2 TPD52 ARRDC1 SPECC1L ADI1 TTC7B STEAP4 ELOF1 PLIN1 ZNF12 ETV4 MTHFD2L PCNP POP1 RXRB ANP32A YTHDC1
JUN TRIQK CENPM DARS1 ITSN1 PLCB4 FBXO38 SMARCA1 SULF1 WDFY2 MPHOSPH9 GALNT10 SELENOP TSPAN12 TBL1X ADTRP CXCL8 LDAH CAPN10 TBC1D22B LONRF1 PDE11A ACSF2 OTOR SLC7A2
TTI2 GOLGA5 XKR9 GRAMD1A AMTN SLC26A5 GNAI2 SH2D4A TBC1D5 WTAP ASB13 LTBR PGM3 ZNF24 DAPK3 RNF144B SPATA20 HPS3 ARHGEF10 NDUFC2-KCTD14 ELOVL7 THRAP3 GTF3A RPL7L1 GRB2
CAPN8 GSTP1 DUS1L GHRHR NUPR1 SCAF11 HILPDA MIS18A CCDC12 SLC33A1 F13A1 FTO MTCH2 NHSL3 TRIB1 ZNF274 CASTOR1 TTLL6 RNF103 CCSER1 COBLL1 MAP4K5 AHCYL2 SYPL1 ING3
ATL1 ADAM10 EIF2S2 NOP14 GCFC2 ITPKB CMTM8 MYLK3 ZBTB42 PKP1 PROSER2 OXCT1 CTBP2 KPNA3 MAP3K13 LGALS8 FKBP5 UFSP1 WASF3 PLD1 DNAJC16 NGLY1 ERN1 FGD4 ECPAS
CASP2 HEXIM1 ANG DNAJC4 SYTL5 DNAJA3
